# small vestibular saccule

Organism: Mus musculus
Source: Mouse Genome Informatics, Mammalian Phenotype annotations of single-gene genotypes

reduced size of the cavity between the semicircular canals and the cochlea of the inner ear

Genes whose perturbation gives this phenotype (5):
- Fgf10 (fibroblast growth factor 10): Fgf10<tm1Wss>/Fgf10<tm1Wss> PMID:12761848
- Mctp1 (multiple C2 domains, transmembrane 1): Mctp1<dwnd>/Mctp1<dwnd> PMID:30217595
- Six1 (sine oculis-related homeobox 1): Six1<Cwe>/Six1<Cwe> PMID:19389353
- Sox2 (SRY (sex determining region Y)-box 2): Sox2<lcc>/Sox2<lcc> PMID:15846349; Sox2<lcc>/Sox2<tm1Rlb> PMID:15846349
- Tbx10 (T-box 10): Tbx10<Dc>/Tbx10<+> PMID:5297683

Identifier: MP:0004317
Synonyms: decreased vestibular saccule size; reduced vestibular saccule size; small saccule
Parent terms: is a abnormal vestibular saccule morphology
